advancement
Homo sapiens, Harmonizome dataset GeneRIF Biological Term Annotations

Set type: biological term
Association: gene-biological term associations from literature-supported statements describing functions of genes
Measurement: association by literature curation

Genes (32):
- STAT1 (signal transducer and activator of transcription 1)
- CASP8 (caspase 8)
- RNASET2 (ribonuclease T2)
- EPHB4 (EPH receptor B4)
- ID1 (inhibitor of DNA binding 1)
- FGFR3 (fibroblast growth factor receptor 3)
- TNFRSF8 (TNF receptor superfamily member 8)
- NUS1 (NUS1 dehydrodolichyl diphosphate synthase subunit)
- CXCL8 (C-X-C motif chemokine ligand 8)
- PTEN (phosphatase and tensin homolog)
- STAT4 (signal transducer and activator of transcription 4)
- DPP4 (dipeptidyl peptidase 4)
- EFNB2 (ephrin B2)
- CDK2 (cyclin dependent kinase 2)
- RB1 (RB transcriptional corepressor 1)
- SLC2A1 (solute carrier family 2 member 1)
- AXL (AXL receptor tyrosine kinase)
- CFI (complement factor I)
- MAD2L1 (mitotic arrest deficient 2 like 1)
- SOX9 (SRY-box transcription factor 9)
- GAS6 (growth arrest specific 6)
- CCL20 (C-C motif chemokine ligand 20)
- FGB (fibrinogen beta chain)
- PDGFB (platelet derived growth factor subunit B)
- DDR1 (discoidin domain receptor tyrosine kinase 1)
- DRG1 (developmentally regulated GTP binding protein 1)
- NCOA3 (nuclear receptor coactivator 3)
- WASF2 (WASP family member 2)
- SOX6 (SRY-box transcription factor 6)
- F2RL1 (F2R like trypsin receptor 1)
- SOX5 (SRY-box transcription factor 5)
- JST
